# transposable element silencing by heterochromatin formation

Organism: Arabidopsis thaliana
Source: Gene Ontology annotations
Aspect: biological process
Evidence codes: IDA direct assay; IMP mutant phenotype

A transposable element silencing mechanism involving heterochromatin assembly. Heterochromatin is a chromatin conformation that is refractory to transcription.

Genes annotated directly (4):
- AT2G42940 (Putative AT-hook DNA-binding family protein): acts upstream of or within, IMP PMID:23394836
- AT5G11470 (bromo-adjacent homology (BAH) domain-containing protein): involved in, IDA PMID:33438356
- EDM2 (ENHANCED DOWNY MILDEW 2): involved in, IMP PMID:32925902; IDA PMID:33438356
- HDA6 (histone deacetylase 6): acts upstream of or within, IMP PMID:41036628

Further genes annotated to more specific terms (2):
- NRPD2A (nuclear RNA polymerase D2A)
- MET1 (methyltransferase 1)

Identifier: GO:0141005
Parent terms: is a transposable element silencing; is a constitutive heterochromatin formation
Child terms with annotated genes: transposable element silencing by siRNA-mediated heterochromatin formation (1); transposable element silencing by siRNA-mediated DNA methylation (1)
